protein localization to chromosome (GO:0034502)
Caenorhabditis elegans, WormEnrichr library GO Biological Process AutoRIF Predicted zscore

Set type: genes predicted for the term from their co-expression with genes already linked to it

Genes (200):
ama-1, ani-1, apc-1, apc-17, apr-1, arid-1, aspm-1, athp-1, athp-2, atm-1, attf-3, B0511.12, bltp-2, bmk-1, brf-1, C08F8.3, C28A5.1, C32D5.10, C49F5.6, C50B6.3, C50F2.2, capg-1, ccep-97, ced-9, cfp-1,
cip-2A, citk-1, citk-2, crml-1, cyk-4, D1044.6, dcap-2, dna-2, dog-1, dpy-28, drsh-1, dscc-1, dsh-2, duo-1, duo-3, ect-2, efl-1, emb-5, ergo-1, eri-1, F12F6.1, F23D12.2, F26F2.7, F26G1.1, F33E11.3,
F46B6.5, fcd-2, gei-6, gld-3, gldr-2, glp-1, gon-14, gon-4, gsox-1, H04D03.2, hat-1, hcf-1, hcp-1, hcp-2, hcp-4, hcp-6, him-1, him-17, hira-1, hmp-2, hrpk-2, hsr-9, icp-1, ifet-1, imb-2,
ints-2, ints-7, isw-1, jmjd-2, K09E3.7, K12D12.5, kin-4, klp-19, lag-1, lat-1, lem-4, let-711, lex-1, lin-13, lin-36, lin-5, maco-1, mbtr-1, mcd-1, mcm-10, mcm-2, mcm-3, mcm-4, mcm-7, meg-2,
meg-4, mel-28, mes-4, met-2, mip-2, mre-11, msh-6, mut-7, nasp-2, nefr-1, nemp-1, nfi-1, nmy-2, noca-1, nos-1, npp-10, npp-14, npp-15, npp-21, npp-3, npp-6, npp-8, orc-1, orc-4, par-3,
pcmd-1, phf-10, picc-1, pig-1, plk-1, pold-1, pole-1, ppm-1.D, pqe-1, pqn-59, prp-8, R119.1, rcor-1, rga-3, rgr-1, rict-1, rif-1.1, rig-4, rmh-1, rod-1, rrf-3, rsa-2, rtel-1, sas-1, scc-1,
scc-2, scc-3, sep-1, set-21, sftb-1, sin-3, sinh-1, smc-3, smc-4, smc-6, smgl-2, snpc-4, snrp-200, spr-5, spt-16, spt-5, srgp-1, sumv-1, sup-17, sur-2, swsn-7, T16G12.6, T24B8.7, tbcd-1, tim-1,
tlk-1, top-2, tra-2, trcs-2, trr-1, ubq-1, ubr-5, ulp-2, unc-40, unc-71, W04A8.6, wago-1, wee-1.3, xpo-1, Y119C1A.1, Y24F12A.1, Y48G1C.8, Y53F4B.9, Y77E11A.7, ythc-2, zen-4, zif-1, ztf-20, ztf-8, zyg-9
